lipid catabolic process
Aspergillus nidulans FGSC A4, Gene Ontology annotations

The chemical reactions and pathways resulting in the breakdown of lipids, compounds soluble in an organic solvent but not, or sparingly, in an aqueous solvent.

Identifier: GO:0016042
Synonyms: lipid breakdown; lipid catabolism; lipid degradation; lipolysis
Parent terms: is a lipid metabolic process; is a catabolic process
Child terms with annotated genes: steroid catabolic process (1); isoprenoid catabolic process (4); fatty acid catabolic process (70); phospholipid catabolic process (15); sphingolipid catabolic process (6); glycerolipid catabolic process (17); fatty acid derivative catabolic process (3)
Aspect: biological process
Evidence codes: IBA biological aspect of ancestor; IEA electronic annotation

Genes annotated directly (1):
- ANIA_08500 (lipase family alpha/beta hydrolase): involved in, IBA; IEA

Genes annotated directly: involved in, IEA (14):
ANIA_02947, ANIA_03636, ANIA_07792, ANIA_08812, ANIA_06773, ANIA_01675, ANIA_00664, ANIA_03318, ANIA_08046, ANIA_01799, ANIA_01713, ANIA_10605, ANIA_06382, ANIA_06211

Genes annotated directly: involved in, IBA (7):
ANIA_08314 ANIA_09213 ANIA_04573 ANIA_09260 cut4 ANIA_07158 ANIA_06464

Further genes annotated to more specific terms (107):
acuD, acuE, amdR, ANIA_00026, ANIA_00137, ANIA_00370, ANIA_00372, ANIA_00802, ANIA_00824, ANIA_00868, ANIA_01014, ANIA_01078, ANIA_01303, ANIA_01522, ANIA_01548, ANIA_01643, ANIA_01699, ANIA_01704, ANIA_01834, ANIA_01989, ANIA_02264, ANIA_02333, ANIA_02336, ANIA_02529, ANIA_02577,
ANIA_02586, ANIA_02716, ANIA_02762, ANIA_02896, ANIA_03013, ANIA_03276, ANIA_03880, ANIA_03927, ANIA_04009, ANIA_04055, ANIA_04071, ANIA_04245, ANIA_04531, ANIA_05183, ANIA_05270, ANIA_05287, ANIA_05379, ANIA_05646, ANIA_05669, ANIA_05698, ANIA_05852, ANIA_05878, ANIA_06051, ANIA_06279, ANIA_06394,
ANIA_06555, ANIA_06621, ANIA_06639, ANIA_06699, ANIA_06752, ANIA_06761, ANIA_06762, ANIA_06765, ANIA_06767, ANIA_06950, ANIA_07062, ANIA_07142, ANIA_07287, ANIA_07292, ANIA_07320, ANIA_07403, ANIA_07434, ANIA_07691, ANIA_07770, ANIA_08280, ANIA_08546, ANIA_08743, ANIA_08933, ANIA_09041, ANIA_09128,
ANIA_09138, ANIA_09162, ANIA_09394, ANIA_10214, ANIA_10278, ANIA_10331, ANIA_10452, ANIA_10495, ANIA_10512, ANIA_10764, ANIA_10805, ANIA_10834, ANIA_10841, ANIA_10875, ANIA_11027, apdG, atg15, coaT, echA, farA, farB1, kat1, mclA, mcsA, mfp,
phoC, pld2, pld3, pldA, pxa1, sidH, swtcG
